Organism: Gallus gallus
Source: Gene Ontology annotations
Aspect: biological process
Evidence codes: IBA biological aspect of ancestor; IEA electronic annotation; ISS sequence or structural similarity

Genes annotated directly (5):
- A0A8V0Z8Q3: involved in, IBA
- RABL3 (RAB, member of RAS oncogene family like 3): involved in, IEA; ISS
- SYDE1 (synapse defective Rho GTPase homolog 1): involved in, IBA
- FLCN (folliculin): involved in, IEA
- FOXM1 (forkhead box M1): involved in, IEA

Further genes annotated to more specific terms (28):
- DAB2IP (DAB2 interacting protein)
- EPHB2 (EPH receptor B2)
- FBP1 (fructose-bisphosphatase 1)
- FGF10 (fibroblast growth factor 10)
- IGF1 (insulin like growth factor 1)
- LZTR1 (leucine zipper like transcription regulator 1)
- MAPKAP1 (mitogen-activated protein kinase associated protein 1)
- MFN2 (mitofusin 2)
- MMD2 (monocyte to macrophage differentiation associated 2)
- NGF (nerve growth factor)
- NOTCH1 (notch 1)
- NOTCH2 (notch 2)
- NTRK1 (neurotrophic receptor tyrosine kinase 1)
- PICALM (phosphatidylinositol binding clathrin assembly protein)
- RASA2 (RAS p21 protein activator 2)
- RASA3 (RAS p21 protein activator 3)
- RASA4B (RAS p21 protein activator 4B)
- RASAL1 (RAS protein activator like 1)
- RASAL3 (RAS protein activator like 3)
- RASGEF1A (RasGEF domain family member 1A)
- RASGRP1 (RAS guanyl releasing protein 1)
- SHOC2 (SHOC2, leucine rich repeat scaffold protein)
- SPRY1 (sprouty RTK signaling antagonist 1)
- SPRY2 (sprouty RTK signaling antagonist 2)
- SPRY3 (sprouty RTK signaling antagonist 3)
- SPRY4 (sprouty RTK signaling antagonist 4)
- STAMBP (STAM binding protein)
- TGFB2 (transforming growth factor beta 2)

GO term: regulation of Ras protein signal transduction
Any process that modulates the frequency, rate or extent of Ras protein signal transduction.
Identifier: GO:0046578
Parent terms: is a regulation of small GTPase mediated signal transduction
Regulates: regulates Ras protein signal transduction
Child terms with annotated genes: positive regulation of Ras protein signal transduction (11); negative regulation of Ras protein signal transduction (17)
